Organism: Danio rerio
Source: FishEnrichr library GO Biological Process 2018
Set type: genes annotated to a Gene Ontology biological process

Genes (26):
cacng2a, cacng2b, cacng3a, cacng3b, cacng4a, cacng4b, cacng5a, cacng5b, cacng7a, cacng7b, cacng8a, cacng8b, dlg1a, dlg1b, dlg2, dlg3, dlg4b, erbin, gphna, gphnb, kif17, kif5aa, kif5ab, kif5c, rab8a,
scrib

Gene list: receptor localization to synapse (GO:0097120)
